Organism: Homo sapiens
Source: DGIdb

Targets (4):
- GLRA1 (glycine receptor alpha 1): blocker; GuideToPharmacology
- GLRA2 (glycine receptor alpha 2): blocker; GuideToPharmacology
- GLRA3 (glycine receptor alpha 3): blocker; GuideToPharmacology
- GLRB (glycine receptor beta): blocker; GuideToPharmacology

Compound: GINKGOLIDE B
